Organism: Homo sapiens
Source: Enrichr library Orphanet Augmented 2021
Set type: genes associated with a disease
Resource: http://www.orphadata.org/

Genes (101):
ADAT3, ADM5, AMH, ATAD3A, AURKA, AURKB, BCL2L12, BOP1, CAD, CATSPERQ, CCDC137, CCNF, CCNO, CDC20, CDC45, CDT1, CEP131, CGB1, CGB3, CGB7, CHTF18, CTU2, DDX54, DHX37, DNASE1L2,
DYNC2I2, E2F1, EIF3B, EIF4G1, ERCC2, ESPL1, FANCA, FANCG, FARSA, FOXD4, GAPDHS, GGN, H2AX, HASPIN, HMGA1, HROB, IPO4, IRAK1, KIF18B, KIF2C, KIFC1, KLHL17, KREMEN2, LHB, LMNB2,
LONP1, MCIDAS, MCM2, MCM7, MYBBP1A, MYBL2, NOC2L, NOC4L, NPAS1, OVOL3, PES1, PKMYT1, PKN3, PLK1, POC1A, POLD1, PRR22, PUSL1, RAD54L, RCC1, RECQL4, RNASEH2A, RRP9, RUVBL2, SAC3D1,
SLC25A10, SLC34A3, SLC4A2, SLC52A2, SLX9, TBL3, TCOF1, TEDC2, THOP1, TK1, TLCD1, TOMM40, TONSL, TRAF2, TRAIP, TRIM28, TRIP13, TROAP, TSSK5P, TUBG1, UBE2S, UHRF1, VARS1, WDR62, XRCC3,
ZNF598

Gene set: Leydig cell hypoplasia due to LHB deficiency ORPHA:325448
